# cell-cell adhesion mediated by integrin (GO:0033631)

Organism: Mus musculus
Source: miEAA, GO Annotations indirect mature

microRNAs (35):
mmu-miR-190a-5p mmu-miR-338-5p mmu-miR-24-3p mmu-miR-30e-5p mmu-miR-324-3p mmu-miR-337-3p mmu-miR-466d-5p mmu-miR-758-3p mmu-miR-709 mmu-miR-9-5p mmu-miR-301b-3p mmu-miR-297a-5p mmu-miR-26a-5p mmu-miR-34b-5p mmu-miR-212-5p mmu-miR-466l-5p mmu-miR-466f-3p mmu-miR-181a-5p mmu-miR-3108-5p mmu-miR-126a-3p mmu-miR-19b-3p mmu-miR-17-5p mmu-miR-149-5p mmu-miR-467f mmu-miR-466k
mmu-miR-466i-5p mmu-miR-16-5p mmu-miR-488-3p mmu-miR-340-5p mmu-miR-669f-3p mmu-miR-203-3p mmu-miR-706 mmu-let-7b-5p mmu-miR-471-3p mmu-let-7e-5p
